Organism: Mus musculus
Source: Enrichr library MGI Mammalian Phenotype Level 4 2024
Set type: genes associated with a phenotype
Resource: http://www.informatics.jax.org/

Genes (33):
- Adipoq (adiponectin, C1Q and collagen domain containing)
- Ahcy (S-adenosylhomocysteine hydrolase)
- Apex1 (apurinic/apyrimidinic endonuclease 1)
- Apoe (apolipoprotein E)
- Asl (argininosuccinate lyase)
- Bcl3 (B cell leukemia/lymphoma 3)
- Bmal1 (basic helix-loop-helix ARNT like 1)
- Cav1 (caveolin 1, caveolae protein)
- Cd300lf (CD300 molecule like family member F)
- Ctnnb1 (catenin beta 1)
- Cybb (cytochrome b-245, beta polypeptide)
- Ddah1 (dimethylarginine dimethylaminohydrolase 1)
- Dusp1 (dual specificity phosphatase 1)
- Lbp (lipopolysaccharide binding protein)
- Hprt1 (hypoxanthine phosphoribosyltransferase 1)
- Hspa1b (heat shock protein family A (Hsp70) member 1B)
- Icam1 (intercellular adhesion molecule 1)
- Ifng (interferon gamma)
- Il10 (interleukin 10)
- Il13ra1 (interleukin 13 receptor, alpha 1)
- Il18 (interleukin 18)
- Kcna5 (potassium voltage-gated channel, shaker-related subfamily, member 5)
- Mb (myoglobin)
- P2rx4 (purinergic receptor P2X, ligand-gated ion channel 4)
- Pecam1 (platelet/endothelial cell adhesion molecule 1)
- Prdx5 (peroxiredoxin 5)
- Zfp36 (zinc finger protein 36)
- Rnf20 (ring finger protein 20)
- S100a1 (S100 calcium binding protein A1)
- SLFN12
- Snta1 (syntrophin, acidic 1)
- Stat1 (signal transducer and activator of transcription 1)
- Vdr (vitamin D (1,25-dihydroxyvitamin D3) receptor)

Gene set: Abnormal Nitric Oxide Homeostasis MP:0003957
